Abnormal hair quantity
Homo sapiens, Human Phenotype Ontology gene annotations

An abnormal amount of hair.

Identifier: HP:0011362
Synonyms: Abnormality of hair density
Parent terms: is a Abnormal hair morphology
Child terms with annotated genes: Hypertrichosis (320); Hirsutism (222); Alopecia (284); Absent hair (66); Sparse hair (416); Thick hair (21); Atrichia (3)
Further genes annotated only to more specific terms: 912

Genes with this phenotype in their diseases (35):
- CTNND1 (catenin delta 1): Blepharo-cheilo-odontic syndrome (ORPHA:1997, occasional)
- BRAF (B-Raf proto-oncogene, serine/threonine kinase): Noonan syndrome (ORPHA:648, frequent)
- MRAS (muscle RAS oncogene homolog): Noonan syndrome (ORPHA:648, frequent)
- PTPN11 (protein tyrosine phosphatase non-receptor type 11): Noonan syndrome (ORPHA:648, frequent)
- PRKACB (protein kinase cAMP-activated catalytic subunit beta): Ellis-Van Creveld syndrome (ORPHA:289, occasional)
- RRAS (RAS related): Noonan syndrome (ORPHA:648, frequent)
- GLI1 (GLI family zinc finger 1): Ellis-Van Creveld syndrome (ORPHA:289, occasional)
- PRKACA (protein kinase cAMP-activated catalytic subunit alpha): Ellis-Van Creveld syndrome (ORPHA:289, occasional)
- SPRED2 (sprouty related EVH1 domain containing 2): Noonan syndrome (ORPHA:648, frequent)
- ASL (argininosuccinate lyase): Argininosuccinic aciduria (ORPHA:23, occasional)
- EVC (EvC ciliary complex subunit 1): Ellis-Van Creveld syndrome (ORPHA:289, occasional)
- LZTR1 (leucine zipper like post translational regulator 1): Noonan syndrome (ORPHA:648, frequent)
- FOXE1 (forkhead box E1): Bamforth-Lazarus syndrome (ORPHA:1226, very frequent)
- AIP (AHR interacting HSP90 co-chaperone): Prolactinoma (ORPHA:2965, frequent)
- PEX1 (peroxisomal biogenesis factor 1): Deafness-enamel hypoplasia-nail defects syndrome (ORPHA:3220, very frequent)
- PEX6 (peroxisomal biogenesis factor 6): Deafness-enamel hypoplasia-nail defects syndrome (ORPHA:3220, very frequent)
- SOS2 (SOS Ras/Rho guanine nucleotide exchange factor 2): Noonan syndrome (ORPHA:648, frequent)
- CDH23 (cadherin related 23): TSH-secreting pituitary adenoma (ORPHA:91347, frequent); Prolactinoma (ORPHA:2965, frequent)
- RASA2 (RAS p21 protein activator 2): Noonan syndrome (ORPHA:648, frequent)
- NRAS (NRAS proto-oncogene, GTPase): Noonan syndrome (ORPHA:648, frequent)
- RAF1 (Raf-1 proto-oncogene, serine/threonine kinase): Noonan syndrome (ORPHA:648, frequent)
- LMNA (lamin A/C): Atypical Werner syndrome (ORPHA:79474, very frequent)
- DLX3 (distal-less homeobox 3): Tricho-dento-osseous syndrome (ORPHA:3352, frequent)
- KRAS (KRas proto-oncogene, GTPase): Noonan syndrome (ORPHA:648, frequent)
- SOS1 (SOS Ras/Rac guanine nucleotide exchange factor 1): Noonan syndrome (ORPHA:648, frequent)
- MEN1 (menin 1): Prolactinoma (ORPHA:2965, frequent)
- NBN (nibrin): Nijmegen breakage syndrome (ORPHA:647, very frequent)
- EVC2 (EvC ciliary complex subunit 2): Ellis-Van Creveld syndrome (ORPHA:289, occasional)
- HPGD (15-hydroxyprostaglandin dehydrogenase): Pachydermoperiostosis (ORPHA:2796, frequent)
- SLCO2A1 (solute carrier organic anion transporter family member 2A1): Pachydermoperiostosis (ORPHA:2796, frequent)
- DYNC2LI1 (dynein cytoplasmic 2 light intermediate chain 1): Ellis-Van Creveld syndrome (ORPHA:289, occasional)
- RRAS2 (RAS related 2): Noonan syndrome (ORPHA:648, frequent)
- RIT1 (Ras like without CAAX 1): Noonan syndrome (ORPHA:648, frequent)
- CBL (Cbl proto-oncogene): Noonan syndrome (ORPHA:648, frequent)
- CDH1 (cadherin 1): Blepharo-cheilo-odontic syndrome (ORPHA:1997, occasional)
